# clear

Organism: Caenorhabditis elegans
Source: WormEnrichr library Phenotype AutoRIF
Set type: genes linked to the term through PubMed papers that mention both

Genes (13):
daf-8, ins-1, daf-3, ins-18, ins-7, daf-5, ins-17, ist-1, daf-14, ins-6, daf-28, ins-4, akt-1
